Organism: Mus musculus
Source: miEAA, GO Annotations indirect mature

microRNAs (30):
- mmu-miR-1188-5p
- mmu-miR-1264-3p
- mmu-miR-140-5p
- mmu-miR-15a-5p
- mmu-miR-185-5p
- mmu-miR-1964-5p
- mmu-miR-24-3p
- mmu-miR-297b-3p
- mmu-miR-3092-3p
- mmu-miR-3106-5p
- mmu-miR-324-3p
- mmu-miR-340-5p
- mmu-miR-3473a
- mmu-miR-3473b
- mmu-miR-466a-3p
- mmu-miR-466d-3p
- mmu-miR-466e-3p
- mmu-miR-466l-3p
- mmu-miR-466n-3p
- mmu-miR-467g
- mmu-miR-5114
- mmu-miR-546
- mmu-miR-666-3p
- mmu-miR-669f-3p
- mmu-miR-669m-3p
- mmu-miR-741-3p
- mmu-miR-7b-5p
- mmu-miR-876-3p
- mmu-miR-882
- mmu-miR-9-5p

microRNA set: histone H3R26 arginine deiminase activity (GO:0140798)
